COMPOUND 9B [PMID: 18986805]
Homo sapiens, DGIdb

Targets (4):
- CDK4 (cyclin dependent kinase 4): inhibitor; GuideToPharmacology
- CDK2 (cyclin dependent kinase 2): inhibitor; GuideToPharmacology
- CDK1 (cyclin dependent kinase 1): inhibitor; GuideToPharmacology
- CDKL1 (cyclin dependent kinase like 1): inhibitor; GuideToPharmacology
